# Closed Fractures

Organism: Homo sapiens
Source: Rat Genome Database disease ontology annotations
Evidence codes: EXP inferred from experiment

Fractures in which the break in bone is not accompanied by an external wound.

Genes annotated directly (2):
- CYSLTR1 (cysteinyl leukotriene receptor 1): EXP from CTD PMID:19544365
- ALOX5 (arachidonate 5-lipoxygenase): EXP from CTD PMID:19544365

Identifier: DOID:9000076
Synonyms: Closed Fracture; Occult Fracture; Occult Fractures
Parent terms: is a Bone Fractures
